Collecting Duct Principal Cell Kidney Mouse
Mus musculus, Enrichr library CellMarker 2024

Set type: marker genes of a cell type
Resource: http://bio-bigdata.hrbmu.edu.cn/CellMarker/

Genes (80):
- Fstl1 (follistatin-like 1)
- Edaradd (EDAR associated via death domain)
- Kcne1 (potassium voltage-gated channel, Isk-related subfamily, member 1)
- Gstt1 (glutathione S-transferase, theta 1)
- ADH1A
- Aqp3 (aquaporin 3)
- Cav2 (caveolin 2)
- Tmem178 (transmembrane protein 178)
- Fzd7 (frizzled class receptor 7)
- Peli2 (pellino 2)
- Foxq1 (forkhead box Q1)
- Spink8 (serine peptidase inhibitor, Kazal type 8)
- Gjb1 (gap junction protein, beta 1)
- Kcnj1 (potassium inwardly-rectifying channel, subfamily J, member 1)
- Tmem45b (transmembrane protein 45b)
- Krt18 (keratin 18)
- Slc2a9 (solute carrier family 2 (facilitated glucose transporter), member 9)
- Olfm1 (olfactomedin 1)
- Gata3 (GATA binding protein 3)
- Phactr1 (phosphatase and actin regulator 1)
- Scnn1b (sodium channel, nonvoltage-gated 1 beta)
- Fxyd2 (FXYD domain-containing ion transport regulator 2)
- Ivns1abp (influenza virus NS1A binding protein)
- Sgk1 (serum/glucocorticoid regulated kinase 1)
- Elf5 (E74-like factor 5)
- Ptges (prostaglandin E synthase)
- Aqp4 (aquaporin 4)
- Hes1 (hes family bHLH transcription factor 1)
- Celsr2 (cadherin, EGF LAG seven-pass G-type receptor 2)
- Cav1 (caveolin 1, caveolae protein)
- Ranbp3l (RAN binding protein 3-like)
- Tspan1 (tetraspanin 1)
- L1cam (L1 cell adhesion molecule)
- Pdzk1ip1 (PDZK1 interacting protein 1)
- Scg5 (secretogranin V)
- Myh10 (myosin, heavy polypeptide 10, non-muscle)
- Tmem229a (transmembrane protein 229A)
- Scnn1g (sodium channel, nonvoltage-gated 1 gamma)
- Arhgdib (Rho, GDP dissociation inhibitor beta)
- Fzd1 (frizzled class receptor 1)
- Atp1b1 (ATPase, Na+/K+ transporting, beta 1 polypeptide)
- Cdh16 (cadherin 16)
- Fxyd4 (FXYD domain-containing ion transport regulator 4)
- Mgst3 (microsomal glutathione S-transferase 3)
- Cryab (crystallin, alpha B)
- Stc1 (stanniocalcin 1)
- Gprc5b (G protein-coupled receptor, family C, group 5, member B)
- Tbx3 (T-box 3)
- Igfbp7 (insulin-like growth factor binding protein 7)
- Avpr2 (arginine vasopressin receptor 2)
- Tbck (TBC1 domain containing kinase)
- Tspan8 (tetraspanin 8)
- Tacstd2 (tumor-associated calcium signal transducer 2)
- Plet1 (placenta expressed transcript 1)
- Ptger1 (prostaglandin E receptor 1 (subtype EP1))
- Rhcg (Rh family C glycoprotein)
- Npnt (nephronectin)
- Aif1l (allograft inflammatory factor 1-like)
- Tubb2a (tubulin, beta 2A class IIA)
- Gsta3 (glutathione S-transferase, alpha 3)
- Nudt4 (nudix hydrolase 4)
- Cdo1 (cysteine dioxygenase 1, cytosolic)
- Cldn4 (claudin 4)
- Btc (betacellulin, epidermal growth factor family member)
- Ctsd (cathepsin D)
- Ldha (lactate dehydrogenase A)
- Ednrb (endothelin receptor type B)
- Id2 (inhibitor of DNA binding 2)
- Rnf186 (ring finger protein 186)
- Trpv5 (transient receptor potential cation channel, subfamily V, member 5)
- Lgals3 (lectin, galactose binding, soluble 3)
- Wfdc2 (WAP four-disulfide core domain 2)
- Cdkl1 (cyclin dependent kinase like 1)
- Hsd11b2 (hydroxysteroid 11-beta dehydrogenase 2)
- Id3 (inhibitor of DNA binding 3)
- Chpt1 (choline phosphotransferase 1)
- Krt7 (keratin 7)
- Apela (apelin receptor early endogenous ligand)
- Cystm1 (cysteine-rich transmembrane module containing 1)
- Aqp2 (aquaporin 2)
